congenital fibrosarcoma
Rattus norvegicus, Rat Genome Database disease ontology annotations

Identifier: DOID:8418
Synonyms: infantile fibrosarcoma
Parent terms: is a physical disorder; is a childhood fibrosarcoma
Evidence codes: ISO sequence orthology

Genes annotated directly (2):
- Pik3ca (phosphatidylinositol-4,5-bisphosphate 3-kinase, catalytic subunit alpha): ISO from ClinVar PMID:15016963
- Sufu (SUFU negative regulator of hedgehog signaling): ISO from ClinVar PMID:22508808
